decreased hormone-sensitive lipase activity
Mus musculus, Mouse Genome Informatics, Mammalian Phenotype annotations of single-gene genotypes

reduced ability to catalyze the reactions: diacylglycerol + H2O = monoacylglycerol + a carboxylate; triacylglycerol + H2O = diacylglycerol + a carboxylate; and monoacylglycerol + H2O = glycerol + a carboxylate

Identifier: MP:0011591
Synonyms: decreased diacylglycerol acylhydrolase activity; decreased HSL
Parent terms: is a abnormal hormone-sensitive lipase activity

Genes whose perturbation gives this phenotype (1):
- Lpin1 (lipin 1): Lpin1<fld>/Lpin1<fld> PMID:10884287
